# PD005755

Organism: Homo sapiens
Source: Probes & Drugs

Targets (7):
- MMP9 (matrix metallopeptidase 9): biochemical pActivity 8.92
- MMP14 (matrix metallopeptidase 14): biochemical pActivity 7.19
- MMP1 (matrix metallopeptidase 1): cellular pActivity 5.1
- MMP2 (matrix metallopeptidase 2): biochemical pActivity 10.0
- MMP8 (matrix metallopeptidase 8): biochemical pActivity 8.03
- MMP3 (matrix metallopeptidase 3): biochemical pActivity 7.66
- MMP13 (matrix metallopeptidase 13): biochemical pActivity 9.4
